Organism: Homo sapiens
Source: TransmiR v3, literature

Activated microRNAs (1):
- hsa-mir-9-1: PMID 19289835

Transcription factor: IRF6 (interferon regulatory factor 6)
